Organism: Rattus norvegicus
Source: Gene Ontology annotations
Aspect: biological process
Evidence codes: ISO sequence orthology; ISS sequence or structural similarity

Genes annotated directly (1):
- Sox9 (SRY-box transcription factor 9): acts upstream of or within, ISO | involved in, ISS

GO term: epithelial cell proliferation involved in prostatic bud elongation
The multiplication of epithelial cells, contributing to the expansion of the primary prostatic bud.
Identifier: GO:0060517
Parent terms: is a epithelial cell proliferation involved in prostate gland development; part of primary prostatic bud elongation
